Organism: Bos taurus
Source: Gene Ontology annotations
Aspect: biological process
Evidence codes: IBA biological aspect of ancestor; IEA electronic annotation; ISS sequence or structural similarity

Genes annotated directly (4):
- BRD2 (bromodomain containing 2): involved in, ISS
- GLYR1 (glyoxylate reductase 1 homolog): involved in, IBA; IEA
- SUPT16H: involved in, IBA
- USP15 (ubiquitin specific peptidase 15): involved in, ISS; IBA

Genes annotated directly: involved in, IEA (8):
- ASF1A (anti-silencing function 1A histone chaperone)
- ASF1B (anti-silencing function 1B histone chaperone)
- BRD3 (bromodomain containing 3)
- CDK9 (cyclin dependent kinase 9)
- EPOP (elongin BC and polycomb repressive complex 2 associated protein)
- SSRP1 (structure specific recognition protein 1)
- SUPT4H1 (SPT4 homolog, DSIF elongation factor subunit)
- SUPT6H (SPT6 homolog, histone chaperone and transcription elongation factor)

GO term: transcription elongation-coupled chromatin remodeling
A chromatin remodeling process that reestablishes the chromatin structure following the passage of RNA polymerase II during transcription elongation, thus preventing cryptic transcription initiation.
Identifier: GO:0140673
Synonyms: co-transcriptional chromatin reassembly; euchromatin maintenance during transcription elongation; maintenance of chromatin integrity during transcription elongation by RNAPII; maintenance of transcriptionally active chromatin during transcription elongation; transcription elongation coupled chromatin remodeling; transcriptional elongation-coupled chromatin remodeling
Parent terms: is a chromatin remodeling; part of transcription elongation by RNA polymerase II
